Organism: Homo sapiens
Source: CellMarker 2.0
Tissue: Bone
Condition: normal

Marker genes (1):
- STRO-1: experiment (PMID 22421466)

Cell type: Multipotent postnatal stem cell, Bone
Papers: Isolation and characterization of multipotent postnatal stem/progenitor cells from human alveolar bone proper. Journal of cranio-maxillo-facial surgery : official publication of the European 2012 (PMID 22421466)
